Organism: Homo sapiens
Source: miEAA, NPInter mature

microRNAs (37):
- hsa-miR-103a-2-5p
- hsa-miR-106b-3p
- hsa-miR-107
- hsa-miR-1231
- hsa-miR-125b-5p
- hsa-miR-1289
- hsa-miR-129-1-3p
- hsa-miR-129-2-3p
- hsa-miR-1297
- hsa-miR-138-2-3p
- hsa-miR-15a-3p
- hsa-miR-15b-3p
- hsa-miR-16-1-3p
- hsa-miR-195-3p
- hsa-miR-2114-3p
- hsa-miR-26a-2-3p
- hsa-miR-26b-3p
- hsa-miR-3140-3p
- hsa-miR-3150a-3p
- hsa-miR-342-3p
- hsa-miR-411-3p
- hsa-miR-424-3p
- hsa-miR-4286
- hsa-miR-4290
- hsa-miR-4299
- hsa-miR-497-3p
- hsa-miR-498-5p
- hsa-miR-516b-3p
- hsa-miR-519a-3p
- hsa-miR-519b-3p
- hsa-miR-519c-3p
- hsa-miR-521
- hsa-miR-562
- hsa-miR-587
- hsa-miR-663b
- hsa-miR-6838-5p
- hsa-miR-769-3p

microRNA set: CCNE1
